SCC-25
Homo sapiens, Harmonizome dataset COSMIC Cell Line Gene CNV Profiles

Human squamous cell carcinoma cell line; established from the biopsy of a squamous cell carcinoma of the tongue of a 70-year-old man. (BRENDA Tissue and Enzyme Source Ontology, BTO_0003774)

Set type: cell line
Association: gene-cell line associations by copy number variation of gene across cell lines
Measurement: copy number variation by microarray

High copy number (72):
COA4, PLEKHB1, MRPL48, RAB6A, PAAF1, DNAJB13, UCP2, RELT, FAM168A, UCP3, MIR4692, STARD10, ARHGEF17, P2RY2, ATG16L2, P2RY6, PDE2A, ARAP1, MIR139, PHOX2A, FCHSD2, INPPL1, CLPB, FOLR2, FOLR3,
ALG1L9P, FOLR1, DEFB108B, FAM86C1P, LAMTOR1, ANAPC15, LRTOMT, LOC100133315, RNF121, IL18BP, NUMA1, MIR3165, LOC100129216, KRTAP5-9, KRTAP5-8, KRTAP5-7, KRTAP5-11, KRTAP5-10, NADSYN1, FLJ42102, DHCR7, MRGPRD, MRGPRF, MIR3664, SHANK2-AS3,
TPCN2, FADD, MIR548K, PPFIA1, MYEOV, ANO1, FGF3, CTTN, FGF4, CCND1, FGF19, LTO1, OR11H2, C2CD3, OR4M1, OR4Q3, OR4K2, OR4K5, OR4K1, OR4N2, SHANK2-AS1, SHANK2

Low copy number (49):
SORBS2 GARIN6 FRG1 FLJ38576 KLKB1 TLR3 CYP4V2 FAM149A DUX4L6 DUX4L4 DUX4L5 TFF3 FAM3B F11 MX2 TMPRSS2 RIPK4 LINC00112 LINC00111 UMODL1-AS1 ZNF295-AS1 ZBTB21 C2CD2 ABCG1 MX1
TRIML2 PRDM15 UMODL1 TRIML1 LOC339975 ZFP42 LINC00479 MTNR1A FAT1 DUX4 FHIT MIR4760 DSCAM-AS1 DSCAM MIR3197 DSCAM-IT1 PLAC4 LINC00323 BACE2 FAM90A25P DEFB109A ZNF705A FAM66A LOC649352
